Organism: Homo sapiens
Source: Harmonizome dataset COSMIC Cell Line Gene CNV Profiles
Set type: cell line
Association: gene-cell line associations by copy number variation of gene across cell lines
Measurement: copy number variation by microarray

High copy number (206):
MMRN1, SNRPD1, ESCO1, MIR320C1, MIB1, ABHD3, MIR133A1, MIR1-2, GREB1L, ROCK1, FSCB, MKX, MIR5586, LYZL1, ODAD2, WAC-AS1, LINC00837, MPP7, BAMBI, WAC, PTCHD3P1, LRFN5, G2E3, CD44, SCFD1,
LOC100506071, COCH, FOXG1, PRKD1, MIA2, MIR624, PNN, GEMIN2, EGLN3, LINC01551, SEC23A, TRAPPC6B, AP4S1, CFL2, STRN3, BAZ1A, SPTSSA, LINC00639, MIR548AI, EAPP, IGBP1P1, HECTD1, SNX6, SRP54, FAM177A1,
PSMA6, PPP2R3C, PRORP, SSTR1, CLEC14A, DTD2, FOXA1, MIR4503, NFKBIA, GPR33, HEATR5A, AKAP6, TSPAN13, PTCSC3, NUBPL, AGR3, RALGAPA1, LINC00609, TTC6, BRMS1L, INSM2, AGR2, ARHGAP5-AS1, ARHGAP5, PAX9,
SLC25A21-AS1, NKX2-1, NKX2-8, LRRC72, ANKMY2, SOSTDC1, MIPOL1, MBIP, SFTA3, SLC25A21, DPPA3, PLEKHG4B, LRRC14B, EXOC3-AS1, LOC100506688, SLC12A7, CCDC127, NKD2, PDCD6, CLPTM1L, AHRR, MIR4457, MIR4635, SDHA, MIR4277,
SLC9A3, MRPL36, MIR4456, LOC100996325, TPPP, TRIP13, CEP72, SLC6A19, EXOC3, SLC9A3-OT1, NDUFS6, SLC6A3, TERT, LPCAT1, LOC728613, SLC6A18, SDHAP3, ZDHHC11, BASP1-AS1, BASP1, MYO10, AMACR, C1QTNF3, PLCXD3, LOC401177,
SLC45A2, DAB2, SLC1A3, NUP155, RICTOR, WDR70, SPEF2, EGFLAM, EGFLAM-AS4, IL7R, EGFLAM-AS2, MIR3650, CPLANE1, FYB1, GDNF-AS1, C6, C9, LIFR, GDNF, LOC646719, CAPSL, LOC100132356, LOC100506639, ANXA2R, GHR,
NIPBL, FBXO4, LOC648987, OXCT1, ZBTB35, RIMOC1, LOC153684, OSMR, SELENOP, TMEM267, PAIP1, CCDC152, SKP2, UGT3A1, LMBRD2, MRPS30, RANBP3L, C5orf34, MIR580, UGT3A2, TTC23L, RAI14, BRIX1, FGF10, AGXT2,
RAD1, PRLR, DNAJC21, NNT, SNORA31, CCSER1, CABLES1, SLC35D4, RIOK3, IMPACT, MIR320C2, LAMA3, NPC1, CABYR, HRH4, RMC1, OSBPL1A, ANKRD29, TTC39C, CYYR1, CTAGE1, GATA6, RBBP8, MIR4741, SVIL,
FBXO33, LOC100288846, NPAS3, BZW2, BRD9, CDH18

Low copy number (8):
PIP, TAS2R39, FLT1, PAN3, ESD, LRCH1, HTR2A, CES1P1

Gene list: NCI-H2066
disease: small cell lung cancer; adenocar- cinoma; squamous cell carcinoma (Cell Line Ontology, CLO_0008044)
